# Symptomatic Myoclonic Epilepsy

Organism: Homo sapiens
Source: DisGeNET, all sources
Class: Disease or Syndrome

Score 0.3 or more (8):
- PMP22 (peripheral myelin protein 22)
- POMC (proopiomelanocortin)
- SCN1A (sodium voltage-gated channel alpha subunit 1)
- SCN9A (sodium voltage-gated channel alpha subunit 9)
- STXBP1 (syntaxin binding protein 1)
- RAPGEF2 (Rap guanine nucleotide exchange factor 2)
- TNRC6A (trinucleotide repeat containing adaptor 6A)
- SAMD12 (sterile alpha motif domain containing 12)

UMLS: C0338479
